Gene list: checkpoint
Species: Homo sapiens
Database: Harmonizome dataset Phosphosite Textmining Biological Term Annotations
Set type: biological term
Association: protein-biological term associations by occurrence of biological term in abstracts of publications describing phosphosite on protein
Measurement: association by text-mining

Genes (206):
MAPT, BANP, DCTN6, IRF3, TBL1XR1, DVL2, BUB3, RAD1, MAPK1, RB1, PCBP1, MAPKAPK2, BCL2L1, PRKCA, MOS, CREB1, TLX1, TOP2A, CDCA8, PLK1, RAD50, TACC3, MAPK14, NUSAP1, FANCE,
DCLRE1C, ATR, CUEDC2, LIMK1, CLASP2, RPL13A, POLH, AURKA, PPP1CA, RAF1, LIMK2, GRK2, SRC, H2AX, ING1, PTEN, CDC25B, CDKN1C, JUN, BRIP1, RPA2, APC, MYOD1, MCC, BUB1B,
MAP3K8, E2F1, CDCA5, EXO1, NDC80, CLSPN, WEE1, RAD17, NBN, H3C1, SMC3, MAP2K6, MAP2K1, BUB1, CHEK2, CHEK1, NABP2, MAD1L1, TICRR, GSK3A, TOPORS, PDHA1, AURKB, STIP1, TOPBP1,
KCNJ1, BARD1, PPP2R5D, TAOK1, MYL9, FHIT, CDC25C, ELAVL1, EGFR, TRIM28, VIM, RBBP8, AKAP12, AATF, STT3A, ACACA, CDKN2A, SMAD2, RAD9A, SGO1, TBL1X, SYK, CENPA, BRAF, TP53BP1,
MCM7, CDC25A, HORMAD2, CENPU, USP28, BLM, CSNK2B, EEF2K, RPS6KB1, PRKD1, HSF1, ATRIP, H3-3B, ESPL1, MRE11, HSPA9, PML, XRCC4, ATF2, BIRC5, ORC2, FANCD2, RACK1, FOXO1, H2AC13,
CFL1, CDC27, GTSE1, APLF, MAD2L1, CENPT, MAPK3, FANCM, TP53, E2F3, RASSF1, MCM2, CEBPB, MDC1, CDKN1A, DCK, FOXM1, CDK2, JAK1, MLH1, MDM2, MCM3, DBF4, XPA, KMT2A,
BRCA1, BAD, SP1, PKMYT1, DYNC1I2, CASP2, ATM, NDEL1, CD79A, TTK, REV3L, PRKDC, RPS6, SMC1A, MAP9, GSK3B, RAD51, CDCA2, NCF1, EEF2, PARN, ERCC6L, STAT3, AKT1, HSPB1,
RPTOR, HORMAD1, CDC20, UIMC1, ABL1, CEP164, TP73, CDK1, BID, ZWINT, CCND1, ARFIP1, NEK11, TAOK3, PRKAA2, XRCC3, CHMP4C, TLK1, POLR2A, H3-3A, PPP1R2, INCENP, PTPN2, VHL, BORA,
PRKAA1, MCM4, MAP3K20, TEX14, YBX1, DAB2
